PAPOLA (Homo sapiens): relations recorded in curated interaction databases

PAPOLA interacts with ACTC1 (BioGRID) [PMID 30890647]; ANLN (BioGRID) [PMID 33961781]; APEX1 (BioGRID) [PMID 28986522]; ARHGAP24 (BioGRID) [PMID 36168627]; ATXN2L (BioGRID) [PMID 35831314]; AURKB (BioGRID) [PMID 33961781]; BACE2 (BioGRID) [PMID 33961781]; BAG2 (BioGRID) [PMID 33961781]; BRD4 (BioGRID) [PMID 32416067]; CCNF (BioGRID) [PMID 33729478]; CIRBP (IntAct/BioGRID) [PMID 26496610]; CORO1B (BioGRID) [PMID 22863883]; CORO1C (BioGRID) [PMID 22863883]; CPSF1 (IntAct/BioGRID) [PMID 7590244, 21102410]; CPSF2 (IntAct/DIP/BioGRID) [PMID 18288197, 26344197]; CPSF3 (IntAct/DIP/HPRD) [PMID 8302877, 18288197]; CPSF6 (BioGRID) [PMID 17172643]; CREBBP (BioGRID) [PMID 17172643]; CSTF2 (BioGRID) [PMID 26344197]; CSTF2T (BioGRID) [PMID 26344197]; CSTF3 (BioGRID) [PMID 26344197]; ELAVL1 (BioGRID) [PMID 19322201]; FGB (IntAct/BioGRID) [PMID 28514442]; FIP1L1 (BioGRID) [PMID 14749727]; GNA11 (BioGRID) [PMID 26186194].
PAPOLA interacts with GRK2 (BioGRID) [PMID 26344197]; H2BC10 (BioGRID) [PMID 34079125]; H2BC4 (BioGRID) [PMID 34079125]; H2BC6 (BioGRID) [PMID 34079125]; H2BC7 (BioGRID) [PMID 34079125]; H2BC8 (BioGRID) [PMID 34079125]; HDAC1 (BioGRID) [PMID 17172643]; HDAC10 (BioGRID) [PMID 17172643]; HDAC3 (BioGRID) [PMID 17172643]; HNF4A (BIND) [PMID 14988562]; HNRNPA1 (BioGRID) [PMID 26344197]; HSPA2 (BioGRID) [PMID 33961781]; HUWE1 (BioGRID) [PMID 25147182]; KPNB1 (BioGRID) [PMID 17172643]; LMNA (BioGRID) [PMID 22412018]; MAP3K8 (HPRD) [PMID 14743216]; MRPL42 (BioGRID) [PMID 33961781]; MTHFD1 (BioGRID) [PMID 26344197]; MTHFD1L (BioGRID) [PMID 26344197]; NAA40 (BioGRID) [PMID 33916271]; NARS1 (BioGRID) [PMID 22863883]; NEK4 (IntAct/BioGRID) [PMID 25798074]; NIBAN2 (BioGRID) [PMID 22863883]; NPM1 (IntAct) [PMID 21822216]; NRAS (IntAct/BioGRID) [PMID 28514442].
PAPOLA interacts with NTRK1 (BioGRID) [PMID 25921289]; NUDC (BioGRID) [PMID 22863883]; NUDT21 (BioGRID) [PMID 17172643]; PABPC1 (BioGRID) [PMID 26344197]; PABPC3 (BioGRID) [PMID 26344197]; PCBP2 (IntAct) [PMID 21623344]; PICALM (BioGRID) [PMID 26344197]; PKM (IntAct) [PMID 24606918]; PLEKHA4 (BioGRID) [PMID 31091453]; PLOD2 (BioGRID) [PMID 35831314]; PLPBP (BioGRID) [PMID 26344197]; PPP1CB (BioGRID) [PMID 22939629]; PRKN (BioGRID) [PMID 35256949]; PUF60 (BioGRID) [PMID 22863883]; REL (IntAct/DIP/BioGRID/HPRD) [PMID 14743216, 35831314]; RELA (BioGRID/HPRD) [PMID 14743216, 35831314]; RIGI (BioGRID) [PMID 32513696]; RSRC1 (IntAct/BioGRID) [PMID 26496610]; SARS1 (BioGRID) [PMID 26344197]; SH3KBP1 (BioGRID) [PMID 35831314]; SIRT1 (BioGRID) [PMID 17172643]; SIRT2 (BioGRID) [PMID 17172643]; SMAD2 (IntAct/BioGRID) [PMID 15231748]; SNRPA (HPRD) [PMID 10742179]; STXBP1 (BioGRID) [PMID 35831314].
PAPOLA interacts with SUPT5H (BioGRID) [PMID 26344197]; SYMPK (IntAct/DIP) [PMID 18288197]; TARS1 (BioGRID) [PMID 22863883]; TGIF2 (BioGRID) [PMID 33961781]; TMPO (BioGRID) [PMID 35831314]; TNIP2 (HPRD) [PMID 14743216]; TP53 (BioGRID) [PMID 32807901]; TRAPPC2 (BioGRID) [PMID 33961781]; TRAPPC2B (BioGRID) [PMID 33961781]; TRIM67 (BioGRID) [PMID 36215168]; UFD1 (BioGRID) [PMID 26344197]; UGP2 (BioGRID) [PMID 22863883]; WASHC3 (BioGRID) [PMID 33961781]; WDR33 (BioGRID) [PMID 26344197]; XRCC6 (BioGRID) [PMID 30585729]; YAF2 (BioGRID) [PMID 27684187]; YAP1 (BioGRID) [PMID 22863883]; YWHAE (IntAct/HPRD) [PMID 14517258]; ZYX (BioGRID) [PMID 22863883].
PAPOLA is in a complex with MAP3K8 (CORUM) [PMID 14743216]; REL (CORUM) [PMID 14743216]; RELA (CORUM) [PMID 14743216]; TNIP2 (CORUM) [PMID 14743216].